S-(hydroxymethyl)glutathione dehydrogenase [NAD(P)+] activity
Nakaseomyces glabratus CBS 138, Gene Ontology annotations

Catalysis of the reaction: S-(hydroxymethyl)glutathione + NAD(P)+ = S-formylglutathione + NAD(P)H + H+.

Identifier: GO:0051903
Parent terms: is a oxidoreductase activity, acting on the CH-OH group of donors, NAD or NADP as acceptor
Aspect: molecular function
Evidence codes: IEA electronic annotation

Genes annotated directly (1):
- CAGL0L01111g: enables, IEA
